Organism: Caenorhabditis elegans
Source: Alliance of Genome Resources disease annotations
Evidence codes: IEA electronic annotation

Associated genes (14):
- zag-1 (Zinc finger E-box-binding homeobox protein zag-1): marker via orthology, IEA based on Zeb1 (Rno), Zeb2 (Rno)
- pop-1 (Protein pop-1): marker via orthology, IEA based on Lef1 (Rno)
- gpd-2 (Glyceraldehyde-3-phosphate dehydrogenase 2): marker via orthology, IEA based on Gapdh (Rno)
- K03B8.6 (uncharacterized protein): marker via orthology, IEA based on MMP9 (Hsa)
- scav-3 (Sensory neuron membrane protein 2): marker via orthology, IEA based on CD36 (Hsa)
- gpd-1 (Glyceraldehyde-3-phosphate dehydrogenase 1): marker via orthology, IEA based on Gapdh (Rno)
- scav-5 (SCAVenger receptor (CD36 family) related): marker via orthology, IEA based on CD36 (Hsa)
- scav-1 (SCAVenger receptor (CD36 family) related): marker via orthology, IEA based on CD36 (Hsa)
- scav-2 (SCAVenger receptor (CD36 family) related): marker via orthology, IEA based on CD36 (Hsa)
- gpd-3 (Glyceraldehyde-3-phosphate dehydrogenase 3): marker via orthology, IEA based on Gapdh (Rno)
- scav-6 (SCAVenger receptor (CD36 family) related): marker via orthology, IEA based on CD36 (Hsa)
- hlh-8 (Twist-related protein): marker via orthology, IEA based on Twist1 (Rno)
- scav-4 (SCAVenger receptor (CD36 family) related): marker via orthology, IEA based on CD36 (Hsa)
- gpd-4 (Glyceraldehyde-3-phosphate dehydrogenase 4): marker via orthology, IEA based on Gapdh (Rno)

Further genes annotated to more specific terms (1):
- gsnl-1 (Gelsolin-like protein 1)

Disease: rheumatic heart disease
A heart valve disease that is characterized by repeated inflammation with fibrinous repair caused by an autoimmune reaction to Group A beta-hemolytic streptococci (GAS) that results in valvular damage. The cardinal anatomic changes of the valve include leaflet thickening, commissural fusion, and shortening and thickening of the tendinous cords.
Identifier: DOID:0050827
Synonyms: Bouillaud's Disease; Bouillaud disease; Bouillauds Disease; rheumatic carditis; rheumatic heart diseases
Parent terms: is a rheumatic fever; is a heart valve disease
Child terms with annotated genes: rheumatic myocarditis (1)
